Set: L3MBTL2
Species: Homo sapiens
Database: Enrichr library BioPlex 2017
Set type: proteins that physically interact with the named protein or belong to its complex
Resource: http://bioplex.hms.harvard.edu/

Genes (30):
- HDAC1 (histone deacetylase 1)
- ASB6 (ankyrin repeat and SOCS box containing 6)
- TFDP1 (transcription factor Dp-1)
- MIER2 (MIER family member 2)
- RYBP (RING1 and YY1 binding protein)
- UBE2O (ubiquitin conjugating enzyme E2 O)
- LIN54 (lin-54 DREAM MuvB core complex component)
- PCGF6 (polycomb group ring finger 6)
- YAF2 (YY1 associated factor 2)
- MTA2 (metastasis associated 1 family member 2)
- SERPINF1 (serpin family F member 1)
- ITPR2 (inositol 1,4,5-trisphosphate receptor type 2)
- KBTBD7 (kelch repeat and BTB domain containing 7)
- GATAD2B (GATA zinc finger domain containing 2B)
- HDAC2 (histone deacetylase 2)
- ZNF296 (zinc finger protein 296)
- CIZ1 (CDKN1A interacting zinc finger protein 1)
- MGA (MAX dimerization protein MGA)
- ITPR3 (inositol 1,4,5-trisphosphate receptor type 3)
- RING1 (ring finger protein 1)
- PSME3 (proteasome activator subunit 3)
- RNF2 (ring finger protein 2)
- CDH19 (cadherin 19)
- PSMC3 (proteasome 26S subunit, ATPase 3)
- WDR5 (WD repeat domain 5)
- MTA1 (metastasis associated 1)
- MBD3 (methyl-CpG binding domain protein 3)
- TFDP2 (transcription factor Dp-2)
- ITPRID2 (ITPR interacting domain containing 2)
- E2F6 (E2F transcription factor 6)
